Oligodendrocyte, Brain
Mus musculus, CellMarker 2.0

Cell Ontology: CL:0000128
Papers: Differentiation of transplanted bone marrow cells in the adult mouse brain. Transplantation 2001 (PMID 11455251) | Suppression of cytochrome P450 reductase expression promotes astrocytosis in subventricular zone of adult mice. Neuroscience letters 2013 (PMID 23727388) | Expression of Oligodendrocyte Marker during Peripheral-Central Transitional Zone Formation of the Postnatal Mouse Cochlear Nerve. Otolaryngology--head and neck surgery : official journal of American Academy of 2017 (PMID 28695768) | Detecting Activated Cell Populations Using Single-Cell RNA-Seq. Neuron 2017 (PMID 29024657) | Single-cell profiling of the developing mouse brain and spinal cord with split-pool barcoding. Science (New York, N.Y.) 2018 (PMID 29545511) | Single-Cell Transcriptomics and Fate Mapping of Ependymal Cells Reveals an Absence of Neural Stem Cell Function. Cell 2018 (PMID 29727663) | Single-cell transcriptomic analysis of mouse neocortical development. Nature communications 2019 (PMID 30635555) | Scalable analysis of cell-type composition from single-cell transcriptomics using deep recurrent learning. Nature methods 2019 (PMID 30886411)
Tissue: Brain
Condition: normal

Marker genes (459):
- Urm1: experiment (PMID 33028409)
- Tbc1d23: experiment (PMID 33028409)
- Mapt: experiment (PMID 33028409)
- Tpm3: experiment (PMID 33028409)
- Aspa: experiment (PMID 35038242); single-cell sequencing (PMID 29024657)
- Zfp281: reported as Znf281; experiment (PMID 33028409)
- Aldh1l2: experiment (PMID 33028409)
- Cntn2: single-cell sequencing (PMID 29024657)
- Fgf2: experiment (PMID 32490811)
- Tns3: experiment (PMID 33028409)
- Epb41: experiment (PMID 33028409)
- Pdcd4: experiment (PMID 33028409)
- Fnta: experiment (PMID 33028409)
- Tppp: experiment (PMID 33028409)
- Gpr158: experiment (PMID 33028409)
- St8sia1: experiment (PMID 33028409)
- Bche: experiment (PMID 33028409)
- Snx32: experiment (PMID 33028409)
- Enpp6: experiment (PMID 33028409)
- Plp1: experiment (PMID 35226341)
- Hif1an: experiment (PMID 33028409)
- Ermn: experiment (PMID 33028409, 35038242); single-cell sequencing (PMID 29024657)
- Kazn: experiment (PMID 33028409)
- Prg2: reported as MBP; experiment (PMID 31680060)
- Pkia: experiment (PMID 33028409)
- Fchsd2: experiment (PMID 33028409)
- Rras2: experiment (PMID 33028409)
- Epn2: experiment (PMID 33028409)
- Asns: experiment (PMID 33028409)
- Tmem278: single-cell sequencing (PMID 29024657)
- Zfp579: reported as Znf579; experiment (PMID 33028409)
- Agpat4: experiment (PMID 33028409)
- Cntn4: experiment (PMID 33028409)
- Fam177a: reported as Fam177a1; experiment (PMID 33028409)
- Papss1: experiment (PMID 33028409)
- Sh3bp4: experiment (PMID 33028409)
- Rtkn: experiment (PMID 33028409)
- Abhd5: experiment (PMID 33028409)
- Dennd11: reported as Lchn; experiment (PMID 33028409)
- Gap43: experiment (PMID 33028409)
- Dnm3: experiment (PMID 33028409)
- Tspan2: experiment (PMID 33028409); single-cell sequencing (PMID 29024657)
- Dpp10: experiment (PMID 33028409)
- Plekhm1 (pleckstrin homology and RUN domain containing M1): experiment (PMID 33028409)
- Opcml: experiment (PMID 33028409)
- Xpo6: experiment (PMID 33028409)
- Pstpip2: experiment (PMID 33028409)
- Cdn11: single-cell sequencing (PMID 29727663)
- Slc12a2: single-cell sequencing (PMID 29024657)
- Tmem163 (transmembrane protein 163): experiment (PMID 33028409)
- Klhdc4: experiment (PMID 33028409)
- Map1a: experiment (PMID 33028409)
- Szt2: experiment (PMID 33028409)
- Cacng4: experiment (PMID 33028409)
- Smco3: single-cell sequencing (PMID 29024657)
- Inppl1: experiment (PMID 33028409)
- Pde4d: experiment (PMID 33028409)
- Necab2: experiment (PMID 33028409)
- Jmy: experiment (PMID 33028409)
- Dennd5b: experiment (PMID 33028409)
- Gm21984: single-cell sequencing (PMID 29024657)
- Enpp2: experiment (PMID 31937309, 33028409); single-cell sequencing (PMID 29024657)
- Cdc37l1: experiment (PMID 33028409)
- Igsf5: experiment (PMID 33028409)
- Usp24: experiment (PMID 33028409)
- Mrps18b: experiment (PMID 33028409)
- Rab39b: experiment (PMID 33028409)
- Far1: experiment (PMID 33028409)
- Vldlr: experiment (PMID 33028409)
- Lpar1: single-cell sequencing (PMID 29024657)
- Begain: experiment (PMID 33028409)
- Usp16: experiment (PMID 33028409)
- Sgk2: experiment (PMID 33028409)
- Fem1b: experiment (PMID 33028409)
- Stmn4: single-cell sequencing (PMID 29024657)
- Otud7b (OTU domain containing 7B): experiment (PMID 33028409)
- Ubap1 (ubiquitin-associated protein 1): experiment (PMID 33028409)
- F3: reported as TF; experiment (PMID 35226341)
- Tyw5 (tRNA-yW synthesizing protein 5): experiment (PMID 33028409)
- Cntn1: experiment (PMID 33028409)
- Pcsk1n: experiment (PMID 33028409)
- Myo1d: experiment (PMID 33028409)
- Nhsl2: experiment (PMID 33028409)
- Pdgfra: experiment (PMID 30886411, 33028409, 34314531, 34598318); review (PMID 34078745)
- Magi2: experiment (PMID 33028409)
- Ubr3: experiment (PMID 33028409)
- Pus7: experiment (PMID 33028409)
- Clcn11: experiment (PMID 32327644)
- Nap1l5: experiment (PMID 33028409)
- Ncald: experiment (PMID 33028409)
- Spet8: experiment (PMID 33028409)
- Ppp1r16b: experiment (PMID 33028409)
- Gpatch11: experiment (PMID 33028409)
- Ppfia3: experiment (PMID 33028409)
- Cdh11: experiment (PMID 33028409)
- Il1rap: experiment (PMID 33028409)
- Mog: experiment (PMID 34719691)
- Fa2h: experiment (PMID 33028409); single-cell sequencing (PMID 29024657)
- Tmem125: single-cell sequencing (PMID 29024657)
- Snx25: experiment (PMID 33028409)
- Itgb8: experiment (PMID 33028409)
- Tfeb: experiment (PMID 33028409)
- Rac3: experiment (PMID 33028409)
- Dpyd: experiment (PMID 33028409)
- Sep4: single-cell sequencing (PMID 29024657)
- Slc27a6: experiment (PMID 33028409)
- Syt3: experiment (PMID 33028409)
- Hapln2: single-cell sequencing (PMID 29024657)
- Calb1: experiment (PMID 33028409)
- Ddx25: experiment (PMID 33028409)
- Evi2a (ecotropic viral integration site 2a): single-cell sequencing (PMID 29024657)
- Gnb4: experiment (PMID 33028409)
- Ank1: experiment (PMID 33028409)
- Ptprd (protein tyrosine phosphatase receptor type D): experiment (PMID 33028409)
- C1ql3 (C1q-like 3): experiment (PMID 33028409)
- Gsdme: reported as Dfna5; experiment (PMID 33028409)
- Aplp1: experiment (PMID 33028409)
- Zzef1: experiment (PMID 33028409)
- Cygb: experiment (PMID 33028409)
- Mbnl2: experiment (PMID 33028409)
- Ggct: experiment (PMID 33028409)
- Adam9: experiment (PMID 33028409)
- Trim59: single-cell sequencing (PMID 29024657)
- Sh3gl3: experiment (PMID 33028409)
- Apbb1: experiment (PMID 33028409)
- Cnksr3: experiment (PMID 33028409)
- Secisbp2l: experiment (PMID 33028409)
- Jak2: experiment (PMID 33028409)
- Pakap: reported as Palm2; experiment (PMID 33028409)
- Plekhh1 (pleckstrin homology, MyTH4 and FERM domain containing H1): single-cell sequencing (PMID 29024657)
- Shisa7: experiment (PMID 33028409)
- Cadm4: experiment (PMID 33028409)
- Hip1r: experiment (PMID 33028409)
- Dusp23: experiment (PMID 33028409)
- Cdr2l: experiment (PMID 33028409)
- Casr (calcium-sensing receptor): experiment (PMID 33028409)
- Sh3rf1 (SH3 domain containing ring finger 1): experiment (PMID 33028409)
- Clgn (calmegin): experiment (PMID 33028409)
- Gfod2 (glucose-fructose oxidoreductase domain containing 2): experiment (PMID 33028409)
- Ugt8a: reported as Ugt8; experiment (PMID 33028409); single-cell sequencing (PMID 29024657)
- Efr3b: experiment (PMID 33028409)
- Atp2b3: experiment (PMID 33028409)
- Stk39: experiment (PMID 33028409)
- Rabgap1l (RAB GTPase activating protein 1-like): experiment (PMID 33028409)
- Eml1: experiment (PMID 33028409)
- Tnfaip6: single-cell sequencing (PMID 29024657)
- Uri1 (URI1, prefoldin-like chaperone): experiment (PMID 33028409)
- Syt2: experiment (PMID 33028409)
- Nefl: experiment (PMID 33028409)
- Itpr2: experiment (PMID 33028409)
- Mal: single-cell sequencing (PMID 29024657)
- Gamt: experiment (PMID 33028409)
- Fryl: experiment (PMID 33028409)
- Acap3 (ArfGAP with coiled-coil, ankyrin repeat and PH domains 3): experiment (PMID 33028409)
- Fsd1: experiment (PMID 33028409)
- Tubb4a: experiment (PMID 33028409); single-cell sequencing (PMID 29024657)
- Gab2: experiment (PMID 33028409)
- Gab1: experiment (PMID 33028409)
- Rgs6: experiment (PMID 33028409)
- Vat1l: experiment (PMID 33028409)
- Cdk18: experiment (PMID 33028409)
- Sema4d: experiment (PMID 33028409)
- Adam22: experiment (PMID 33028409)
- Gas2 (growth arrest specific 2): experiment (PMID 33028409)
- Gnptab: experiment (PMID 33028409)
- Dnajb2: experiment (PMID 33028409)
- Inf2: experiment (PMID 33028409)
- Ptgds: single-cell sequencing (PMID 29024657, 29727663)
- Dusp15 (dual specificity phosphatase-like 15): experiment (PMID 33028409)
- Ugdh: experiment (PMID 33028409)
- Vamp1: experiment (PMID 33028409)
- Wasf1: experiment (PMID 33028409)
- Epb41l1: reported as Epb4.1l1; experiment (PMID 33028409)
- Fntb: experiment (PMID 33028409)
- Rab15: experiment (PMID 33028409)
- Mif4gd (MIF4G domain containing): experiment (PMID 33028409)
- Nkx2-2 (NK2 homeobox 2): experiment (PMID 33028409)
- Acot7: experiment (PMID 33028409)
- Atp1a3: experiment (PMID 33028409)
- Lsamp: experiment (PMID 33028409)
- Ppfibp2: experiment (PMID 33028409)
- Efnb3 (ephrin B3): single-cell sequencing (PMID 29024657)
- Hip1: experiment (PMID 33028409)
- Tbc1d22b: experiment (PMID 33028409)
- Elovl4: experiment (PMID 33028409)
- Vps13b: experiment (PMID 33028409)
- Kcnd2: experiment (PMID 33028409)
- Ube2j2: experiment (PMID 33028409)
- Plcb1: experiment (PMID 33028409)
- Dgat1: experiment (PMID 33028409)
- Ca10: reported as Ca10; experiment (PMID 33028409)
- AW551984 (expressed sequence AW551984): experiment (PMID 33028409)
- Prph: experiment (PMID 33028409)
- Traf4: experiment (PMID 33028409)
- Kbtbd7: experiment (PMID 33028409)
- Rock1: experiment (PMID 33028409)
- Bpgm: experiment (PMID 33028409)
- Gnptg: experiment (PMID 33028409)
- Nudt18: experiment (PMID 33028409)
- Rap1gap: experiment (PMID 33028409)
- Abi2: experiment (PMID 33028409)
- Dph5: experiment (PMID 33028409)
- Grik3: experiment (PMID 33028409)
- Fyn (Fyn proto-oncogene, Src family tyrosine kinase): experiment (PMID 33028409)
- Efs: experiment (PMID 33028409)
- Tceal3: experiment (PMID 33028409)
- Ptpro: experiment (PMID 33028409)
- Tdrd7: experiment (PMID 33028409)
- Peli1: experiment (PMID 33028409)
- Rapgef1: experiment (PMID 33028409)
- Lmcd1 (LIM and cysteine-rich domains 1): experiment (PMID 33028409)
- Heatr3: experiment (PMID 33028409)
- Chadl: experiment (PMID 33028409)
- Slc2a13 (solute carrier family 2 (facilitated glucose transporter), member 13): experiment (PMID 33028409)
- Pvalb: experiment (PMID 33028409)
- Fbxo7: experiment (PMID 33028409)
- Arfgef3: experiment (PMID 33028409)
- Bhlhb9: experiment (PMID 33028409)
- Slc44a2: experiment (PMID 33028409)
- Trim67: experiment (PMID 33028409)
- Ust: experiment (PMID 33028409)
- S100a16: experiment (PMID 33028409)
- H2ac20: reported as Hist2h2ac; experiment (PMID 33028409)
- Gjc2: single-cell sequencing (PMID 29024657)
- Pus7l: experiment (PMID 33028409)
- Tpd52l2: experiment (PMID 33028409)
- Slc4a8: experiment (PMID 33028409)
- Ptov1: experiment (PMID 33028409)
- Gne: experiment (PMID 33028409)
- Imp4: experiment (PMID 33028409)
- Macrod2: experiment (PMID 33028409)
- Smyd2: experiment (PMID 33028409)
- Dnaja4: experiment (PMID 33028409)
- Rab4a: experiment (PMID 33028409)
- Spet5: experiment (PMID 33028409)
- Olig2: experiment (PMID 32648004, 33853667, 34525348)
- Bcas1: experiment (PMID 33028409)
- Rnf7: experiment (PMID 33028409)
- Atg101: experiment (PMID 33028409)
- Phf12 (PHD finger protein 12): experiment (PMID 33028409)
- Ccdc167: experiment (PMID 33028409)
- Pllp (plasma membrane proteolipid): single-cell sequencing (PMID 29024657)
- Pcbd1 (pterin 4 alpha carbinolamine dehydratase/dimerization cofactor of hepatocyte nuclear factor 1 alpha (TCF1) 1): experiment (PMID 33028409)
- Rogdi: experiment (PMID 33028409)
- Myrf: experiment (PMID 33028409)
- Dicer1: experiment (PMID 33028409)
- Llph: experiment (PMID 33028409)
- Gjb1: single-cell sequencing (PMID 29024657)
- Hspa12a: experiment (PMID 33028409)
- Sema5a: experiment (PMID 33028409)
- Gjc3: single-cell sequencing (PMID 29024657)
- Mtap: experiment (PMID 33028409)
- Mtcp1 (mature T cell proliferation 1): experiment (PMID 32490811)
- Sapcd2: experiment (PMID 33028409)
- Micall1: experiment (PMID 33028409)
- Jam3 (junction adhesion molecule 3): experiment (PMID 33028409)
- Ehd3: experiment (PMID 33028409)
- Scrg1: experiment (PMID 33028409)
- Sike1: experiment (PMID 33028409)
- Igf2bp2: experiment (PMID 33028409)
- Mbp: experiment (PMID 29545511, 32866962, 33028409, 33854507, 34314531, 34465358, 34942400); single-cell sequencing (PMID 29727663)
- Adgrl3: reported as Lphn3; experiment (PMID 33028409)
- Agap2: experiment (PMID 33028409)
- Frmd5: experiment (PMID 33028409)
- Elfn2 (leucine rich repeat and fibronectin type III, extracellular 2): experiment (PMID 33028409)
- Nlgn3: experiment (PMID 33028409)
- Ncam2: experiment (PMID 33028409)
- Pabir1: experiment (PMID 33028409)
- R3hdm1: experiment (PMID 33028409)
- Samd4b (sterile alpha motif domain containing 4B): experiment (PMID 33028409)
- Gria3: experiment (PMID 33028409)
- Wwc2: experiment (PMID 33028409)
- Pacs2: experiment (PMID 33028409)
- Gpr17: experiment (PMID 33028409)
- Tub: experiment (PMID 33028409)
- Mpz: experiment (PMID 33028409)
- Taf9b (TATA-box binding protein associated factor 9B): experiment (PMID 33028409)
- Dhx40 (DEAH-box helicase 40): experiment (PMID 33028409)
- D630045J12Rik: reported as Kiaa1549; experiment (PMID 33028409)
- Map1lc3b: experiment (PMID 33028409)
- Nob1: experiment (PMID 33028409)
- Eef1a2: experiment (PMID 33028409)
- Tnr: experiment (PMID 33028409)
- Anks1b: experiment (PMID 33028409)
- Abca2: experiment (PMID 33028409)
- Ppp1r14a: single-cell sequencing (PMID 29024657)
- Tm7sf3: experiment (PMID 33028409)
- Cplx1: experiment (PMID 33028409)
- Sncb: experiment (PMID 33028409)
- Dtd1: experiment (PMID 33028409)
- Cldn11: experiment (PMID 32221280)
- Prepl: experiment (PMID 33028409)
- Nppc: reported as CNP; experiment (PMID 32221280)
- Slc27a3: experiment (PMID 33028409)
- Fkbp1a: experiment (PMID 33028409)
- Smarcb1: experiment (PMID 33028409)
- Pdlim5: experiment (PMID 33028409)
- Snx11: experiment (PMID 33028409)
- Ldlr: experiment (PMID 33028409)
- Afap1l2: experiment (PMID 33028409)
- Plod2: experiment (PMID 33028409)
- Carbonate dehydratase II: experiment (PMID 11455251)
- Neu4: experiment (PMID 33028409)
- Cspg4: experiment (PMID 33028409, 34314531)
- Nol3: experiment (PMID 33028409)
- Eno2: experiment (PMID 33028409)
- Rab33a: experiment (PMID 33028409)
- Camsap2: experiment (PMID 33028409)
- Plekhh: experiment (PMID 33685491)
- Nav2: experiment (PMID 33028409)
- Tmf1: experiment (PMID 33028409)
- Kank1: experiment (PMID 33028409)
- Olfm2 (olfactomedin 2): experiment (PMID 33028409)
- Cspg5: experiment (PMID 35346293)
- Sox6: experiment (PMID 33028409)
- Matn4: experiment (PMID 33028409)
- Cyp2j6: experiment (PMID 33028409)
- Anpep: experiment (PMID 33028409)
- Mobp: experiment (PMID 33028409, 33854507, 34942400)
- Pcnx3: reported as Pcnxl3; experiment (PMID 33028409)
- Tmeff2: single-cell sequencing (PMID 29024657)
- Bcar1: experiment (PMID 33028409)
- Gpr37: single-cell sequencing (PMID 29024657)
- Osbpl6: experiment (PMID 33028409)
- Cetn2: experiment (PMID 33028409)
- Ttll7: single-cell sequencing (PMID 29024657)
- Opalin: single-cell sequencing (PMID 29024657)
- Inpp5b: experiment (PMID 33028409)
- Tceal5: experiment (PMID 33028409)
- Ythdc2: experiment (PMID 33028409)
- Epb41l3: experiment (PMID 33028409)
- Nefh: experiment (PMID 33028409)
- Hpcal4: experiment (PMID 33028409)
- Slc1a1: experiment (PMID 33028409)
- Tcp11l2: experiment (PMID 33028409)
- Gsn: experiment (PMID 33028409); single-cell sequencing (PMID 29024657)
- Trim27: experiment (PMID 33028409)
- Mycl: reported as Mycl1; experiment (PMID 34459315)
- Ralgps1: experiment (PMID 33028409)
- Mtmr7 (myotubularin related protein 7): experiment (PMID 33028409)
- Mindy1: reported as Fam63a; experiment (PMID 33028409)
- Pex5l: single-cell sequencing (PMID 29024657)
- Crcp: experiment (PMID 33028409)
- Mag: experiment (PMID 32866962, 33028409, 33057193, 33854507, 34624220, 34942400); single-cell sequencing (PMID 29024657)
- Ddx59: experiment (PMID 33028409)
- Slc35f1: experiment (PMID 33028409)
- Ppfibp1: experiment (PMID 33028409)
- Evi5l: experiment (PMID 33028409)
- Gtf2h4: experiment (PMID 33028409)
- Ace: experiment (PMID 33028409)
- Tpm1: experiment (PMID 33028409)
- Ado: experiment (PMID 33028409)
- Pank3: experiment (PMID 33028409)
- Fah: experiment (PMID 33028409)
- Katnal1 (katanin p60 subunit A-like 1): experiment (PMID 33028409)
- Ankrd28: experiment (PMID 33028409)
- Dhcr24: experiment (PMID 33028409)
- Usp32: experiment (PMID 33028409)
- Gpc1: experiment (PMID 33028409)
- Ddc: experiment (PMID 33028409)
- Gale (galactose-4-epimerase, UDP): experiment (PMID 33028409)
- Stx1b: experiment (PMID 33028409)
- Ccp110: single-cell sequencing (PMID 29024657)
- Snx15: experiment (PMID 33028409)
- Tmem132b: experiment (PMID 33028409)
- Galnt6: single-cell sequencing (PMID 29024657)
- Pls1: single-cell sequencing (PMID 29024657)
- Khdrbs2: experiment (PMID 33028409)
- Hypk: experiment (PMID 33028409)
- Nop53: reported as Gltscr2; experiment (PMID 33028409)
- Dnm1: experiment (PMID 33028409)
- Cdk14: experiment (PMID 33028409)
- Pcyt2: experiment (PMID 33028409)
- Tcf7l2: experiment (PMID 33028409)
- Dock9 (dedicator of cytokinesis 9): experiment (PMID 33028409)
- Sirt2: experiment (PMID 33028409)
- Gfod1: experiment (PMID 33028409)
- Psip1: experiment (PMID 33028409)
- Plxnb3: experiment (PMID 33028409)
- Ca14: reported as Ca14; experiment (PMID 33028409)
- Trf: reported as Tf; experiment (PMID 33028409, 33854507); single-cell sequencing (PMID 29024657)
- Stk32a: experiment (PMID 33028409)
- Lcorl: experiment (PMID 33028409)
- Sh3d19: experiment (PMID 33028409)
- Mb21d2: experiment (PMID 33028409)
- Plekha1: experiment (PMID 33028409)
- Capn5: experiment (PMID 33028409)
- Ccnd1: experiment (PMID 33028409)
- Olig3: experiment (PMID 32490811)
- Apba1: experiment (PMID 33028409)
- Cmip: experiment (PMID 33028409)
- Ago3: experiment (PMID 33028409)
- Lgi3: experiment (PMID 33028409); single-cell sequencing (PMID 29024657)
- Sox10: experiment (PMID 32648004, 34459315)
- Tmem151a: single-cell sequencing (PMID 29024657)
- Fam169a: experiment (PMID 33028409)
- Igsf9b: experiment (PMID 33028409)
- Atp5mj: reported as Mp68; experiment (PMID 33028409)
- Cpox: experiment (PMID 33028409)
- Shroom2: experiment (PMID 33028409)
- Prkcq: experiment (PMID 33028409)
- Tmcc3: experiment (PMID 33028409)
- Dock3: experiment (PMID 33028409)
- Tgoln1: experiment (PMID 33028409)
- Dohh: experiment (PMID 33028409)
- Unc80: experiment (PMID 33028409)
- Kndc1: experiment (PMID 33028409)
- S100a1: experiment (PMID 33028409)
- Olig1: experiment (PMID 31680060, 34719691)
- Zfp276: reported as Znf276; experiment (PMID 33028409)
- Tbc1d5: experiment (PMID 33028409)
- Apc: reported as CC1; experiment (PMID 33691116, 34087164)
- Tmcc1: experiment (PMID 33028409)
- Arhgef10 (Rho guanine nucleotide exchange factor 10): experiment (PMID 33028409)
- Cers2: experiment (PMID 33028409)
- Mapkap1 (mitogen-activated protein kinase associated protein 1): experiment (PMID 33028409)
- Slc44a1: experiment (PMID 33028409)
- Lrrn1: experiment (PMID 33028409)
- Ptpdc1: experiment (PMID 33028409)
- Sulf2: experiment (PMID 33028409)
- Pdlim2: single-cell sequencing (PMID 29024657)
- Stxbp6: experiment (PMID 33028409)
- Gltp: experiment (PMID 33028409)
- Eif1b: experiment (PMID 33028409)
- Sox8: experiment (PMID 34459315)
- Chd1: experiment (PMID 33028409)
- Tbc1d14: experiment (PMID 33028409)
- Irs2: experiment (PMID 33028409)
- Rnf220: experiment (PMID 33028409)
- Gmds: experiment (PMID 33028409)
- Abtb2: experiment (PMID 33028409)
- Rab27b: experiment (PMID 33028409)
- S100a13 (S100 calcium binding protein A13): experiment (PMID 33028409)
- Pcdh7: experiment (PMID 33028409)
- S1pr5: single-cell sequencing (PMID 29024657)
- Ttl: experiment (PMID 33028409)
- Vsnl1: experiment (PMID 33028409)
- Pcbp4: experiment (PMID 33028409)
- Arhgap31 (Rho GTPase activating protein 31): experiment (PMID 33028409)
- Tbc1d19: experiment (PMID 33028409)
- Trim56: experiment (PMID 33028409)
- Agap1 (ArfGAP with GTPase domain, ankyrin repeat and PH domain 1): experiment (PMID 33028409)
- Col9a3: experiment (PMID 33028409)
- Phldb1: experiment (PMID 33028409)
- Cnp: experiment (PMID 32327644, 33028409)
- Endod1: experiment (PMID 33028409)
- Pde4b: experiment (PMID 33028409)
- Nrdc: experiment (PMID 33028409)
- Utp14b: experiment (PMID 33028409)
- Ndrg1: experiment (PMID 33028409); single-cell sequencing (PMID 29024657)
- Kctd4: experiment (PMID 33028409)
- Kif13a: experiment (PMID 33028409)
- Josd2: experiment (PMID 33028409); single-cell sequencing (PMID 29024657)
- Plekhb1: experiment (PMID 33028409)
- Dock6: experiment (PMID 33028409)
- Apod: experiment (PMID 33028409); single-cell sequencing (PMID 29024657)
- Ppm1e: experiment (PMID 33028409)
- Bbs7: experiment (PMID 33028409)
- Grb14: single-cell sequencing (PMID 29024657)
